GO term: AAC codon-amino acid adaptor activity
Species: Candida albicans SC5314
Database: Gene Ontology annotations
Description: A triplet codon-amino acid adaptor activity that recognizes an AAC codon.
Identifier: GO:0033442
Parent terms: is a triplet codon-amino acid adaptor activity
Aspect: molecular function
Evidence codes: ISM sequence model; ISS sequence or structural similarity

Genes annotated directly (5):
- tN(GUU)1 (tRNA-Asn): enables, ISM PMID:9023104
- tN(GUU)2 (tRNA-Asn): enables, ISM PMID:9023104
- tN(GUU)3 (tRNA-Asn): enables, ISM PMID:9023104
- tN(GUU)4 (tRNA-Asn): enables, ISM PMID:9023104
- tN(GUU)5mt: enables, ISM PMID:9023104; ISS PMID:15449175
